# MP:0002953 thick ventricular wall

Organism: Mus musculus
Source: Enrichr library MGI Mammalian Phenotype 2017
Set type: genes associated with a phenotype

Genes (39):
Smtn Pepd Mmp9 Yipf5 Igf2r Ptpn11 Bin1 Hdac2 Alpk3 Ttn Cav1 Cav3 Abl1 Epor Adm Pfkfb2 Mybpc3 Slc2a4 Idua Tnni3 Ltbp4 Atp2a2 Ryr2 Lbx1 Hopx
Myh6 Pnmt Epas1 Casq2 Fkbp1b Sgcg Epo Trip11 Leprotl1 Mybbp1a Pdgfa Gyg1 Raf1 Mir1a-2
